# sinoatrial node cell fate commitment

Organism: Macaca mulatta
Source: Gene Ontology annotations
Aspect: biological process
Evidence codes: IEA electronic annotation

The commitment of cells to sinoatrial (SA) node cell fates and their capacity to differentiate into SA node cells. SA node cells are pacemaker cells that are found in the sinoatrial node.

Genes annotated directly (1):
- TBX18 (T-box transcription factor 18): involved in, IEA

Identifier: GO:0060930
Synonyms: SA node cell commitment; SAN cell commitment
Parent terms: is a cardiac pacemaker cell fate commitment; part of sinoatrial node cell differentiation
